Organism: Homo sapiens
Source: DSigDB
Evidence: text mining of abstracts

Genes named with it (3):
- TREH (trehalase): PMID 24782885, 23786766, 22387478, 23751979, 24334121, 20825482
- TPSAB1 (tryptase alpha/beta 1): PMID 23393265, 21380777, 23334305, 21252202, 21598083, 20659274
- AURKB (aurora kinase B): PMID 20139731, 22247267, 21534971, 21394451, 22058405, 23257075

Compound: trehalose 6-phosphate
